microRNA set: HNRNPC
Species: Homo sapiens
Database: miEAA, miRTarBase mature

microRNAs (83):
- hsa-miR-544a
- hsa-miR-4517
- hsa-miR-139-3p
- hsa-miR-4533
- hsa-miR-8063
- hsa-miR-539-3p
- hsa-miR-485-3p
- hsa-miR-2682-3p
- hsa-miR-5000-5p
- hsa-miR-3157-5p
- hsa-miR-7-1-3p
- hsa-miR-4531
- hsa-miR-6731-5p
- hsa-miR-4699-5p
- hsa-miR-4698
- hsa-miR-8085
- hsa-miR-3199
- hsa-miR-3133
- hsa-miR-548e-5p
- hsa-let-7e-5p
- hsa-miR-495-3p
- hsa-miR-5196-5p
- hsa-miR-606
- hsa-miR-877-3p
- hsa-miR-548o-3p
- hsa-miR-5090
- hsa-miR-6783-5p
- hsa-miR-627-3p
- hsa-miR-6738-3p
- hsa-miR-202-3p
- hsa-miR-548p
- hsa-miR-4724-5p
- hsa-miR-186-5p
- hsa-miR-6824-5p
- hsa-miR-455-3p
- hsa-miR-1-5p
- hsa-miR-4773
- hsa-miR-136-3p
- hsa-miR-708-5p
- hsa-miR-615-3p
- hsa-miR-28-5p
- hsa-miR-4524a-3p
- hsa-miR-484
- hsa-miR-6503-3p
- hsa-miR-1276
- hsa-miR-4432
- hsa-miR-5688
- hsa-miR-7-2-3p
- hsa-miR-6828-3p
- hsa-miR-8052
- hsa-miR-6775-5p
- hsa-miR-6071
- hsa-miR-6819-3p
- hsa-miR-1298-5p
- hsa-miR-4747-5p
- hsa-miR-499a-5p
- hsa-miR-6515-3p
- hsa-miR-365a-5p
- hsa-miR-1323
- hsa-miR-7850-5p
- hsa-miR-3139
- hsa-miR-4539
- hsa-miR-183-3p
- hsa-miR-583
- hsa-miR-6781-3p
- hsa-miR-365b-5p
- hsa-miR-555
- hsa-miR-224-5p
- hsa-miR-620
- hsa-miR-342-3p
- hsa-miR-3924
- hsa-miR-2053
- hsa-miR-4511
- hsa-miR-744-5p
- hsa-miR-18a-3p
- hsa-miR-6877-3p
- hsa-miR-7151-3p
- hsa-miR-30c-5p
- hsa-miR-1270
- hsa-miR-8087
- hsa-miR-4311
- hsa-miR-6504-3p
- hsa-miR-505-5p
